# gga-miR-135a-5p

Organism: Gallus gallus
Source: miRDB v6.0
Method: targets predicted by MirTarget, scored from 50 to 100; a score above 80 is most likely real

Predicted targets, score 80 to 90 (103):
SLC4A8, ZNF131, SPTB, KAT6B, MAN1A1, PPTC7, ACPP, SEC14L1, SLITRK6, MTMR12, GLI2, B4GALT5, FCHO2, MLF1, SDK1, FZD4, RASGRP3, TAF4, CADM3, NFATC1, CERS5, TRPC6, RECQL5, LDB2, MYEF2,
TASLL2, ATP5S, NUDT4, EXOC5, KCNJ6, PEDS1, ZNF706, CAMK1G, CDKL5, ABCG8, SPRTN, SDCBP, CNGA3, MAPRE2, AKAP1, ESRP2, STMN4, CLVS2, DCUN1D4, PGGT1B, HDAC9, PPP2R2C, TOLLIP, CEP170, BTBD10,
DAAM2, SLC8A1, RETREG3, ZRANB2, DPF1, CEP85L, NUFIP2, PCYT1B, TPK1, SEC22C, PNAT3, NUP153, ADCYAP1, ADGRA2, TMEM27, MTSS1, PARN, MAN2A1, UBFD1, MAK, LANCL3, CHAF1B, PPARA, FOXN2, KLF5,
NCOA2, SRD5A1, CACNA1D, SYT1, CABLES1, ZNF518A, IPMK, SETD7, TRMT1L, GSK3A, EPRS, PRPS2, NAALADL2, GLYCTK, ZNF654, RIMS2, ARHGAP11B, LRRN1, ADAMTS1, MAPK10, CWF19L2, SH3PXD2A, PRDM16, PITPNC1, OSBPL2,
GDPD4, ZBTB46, RIT2

Predicted targets, score 90 to 100 (74):
DNAJC16, STRBP, FGB, GPR180, CPLX1, SMC2, ANO1, MAN1C1, COL5A1, ZFAT, SYT2, TBXT, NTNG1, ENTPD4, CPLX2, CHD1, SDC1, RGL1, GRID2, SLITRK4, PPP6R3, ARHGAP6, TGFBI, ST8SIA5, PPP2R5C,
EMC2, TSPAN12, USP15, ROCK2, C2CD2, DLG2, ZNF385B, PRR16, KLF4, ARNTL, KCTD21, ZCCHC24, PPM1E, GAS7, CCSAP, ELOVL6, HS1BP3, DDX3X, PDP1, LATS2, INO80D, ST13, GGNBP2, SLC30A4, SLC16A1,
RNF151, UHRF1, KDM7A, ATG14, NR3C2, FOXN3, CDYL2, NBEA, BACH1, TCF7L2, SLCO5A1, TNPO1, ACTR3B, UBOX5, C6orf120, NDUFB9, TMPRSS2, WAPL, YWHAG, G2E3, FOXO1, VLDLR, SNX16, BCL9L

Transcript models since retired from RefSeq, score 80 or more (116):
XM_001233410 XM_001234176 XM_003640904 XM_003642995 XM_004935380 XM_004938345 XM_004938762 XM_004938815 XM_004939071 XM_004939658 XM_004941529 XM_004942683 XM_004942684 XM_004942685 XM_004942686 XM_004942692 XM_004949031 XM_004949280 XM_004949281 XM_004949282 XM_004949283 XM_004949285 XM_004949286 XM_015273666 XM_015274682
XM_015275904 XM_015276099 XM_015276101 XM_015279318 XM_015279424 XM_015280086 XM_015280443 XM_015280444 XM_015280445 XM_015280446 XM_015280448 XM_015280450 XM_015281232 XM_015282378 XM_015282793 XM_015282794 XM_015282931 XM_015282932 XM_015283011 XM_015283378 XM_015283438 XM_015283439 XM_015283441 XM_015283442 XM_015283443
XM_015283444 XM_015283445 XM_015283446 XM_015283447 XM_015283448 XM_015283449 XM_015283450 XM_015283801 XM_015283803 XM_015283835 XM_015284226 XM_015284568 XM_015284574 XM_015284580 XM_015285126 XM_015285145 XM_015285518 XM_015285519 XM_015286031 XM_015286330 XM_015286331 XM_015286333 XM_015286335 XM_015286779 XM_015286784
XM_015286785 XM_015286869 XM_015286870 XM_015286871 XM_015287364 XM_015287475 XM_015287740 XM_015287741 XM_015287742 XM_015287743 XM_015288827 XM_015289203 XM_015289542 XM_015289543 XM_015289544 XM_015289545 XM_015289547 XM_015289557 XM_015289558 XM_015289564 XM_015289942 XM_015293738 XM_015293739 XM_015294102 XM_015294103
XM_015294105 XM_015295215 XM_015295220 XM_015296726 XM_015297663 XM_015298224 XM_015299045 XM_015299047 XM_015299470 XM_415178 XM_418290 XM_418493 XM_418948 XM_420878 XM_421969 XM_425704
